# Macrophage Related Iron Uptake and Release

Organism: Homo sapiens
Source: Enrichr library Elsevier Pathway Collection
Set type: genes taking part in a curated pathway
Resource: http://www.transgene.ru/disease-pathways/

Genes (19):
ACO1, CD163, CEBPB, CP, CSF2, HIF1A, HP, IL1B, IL6, IREB2, ITLN1, LTF, NOS2, SLC11A2, SLC40A1, STEAP4, TF, TFRC, TNF
